Organism: Drosophila melanogaster
Source: FlyBase phenotype annotations (phenotypic class, or the anatomical structure affected)

Genes whose perturbation gives this phenotype (24):
- Appl (beta amyloid protein precursor-like): Appl<d> PMID:16628230
- ber (berrytail): ber<1>
- CtBP (C-terminal Binding Protein): CtBP<87De-10> (adult stage, somatic clone, increased number) PMID:18992810; CtBP<87De-10> (adult stage, somatic clone) PMID:18992810; CtBP<03463> (pharate adult stage, increased number) PMID:18992810
- Dark (Death-associated APAF1-related killer): Dark<CD8> PMID:10559939; Dark<CD4> PMID:10559939
- Delta (delta): Delta<RevF10>
- Dscam1 (Down syndrome cell adhesion molecule 1): Dscam1<21> (somatic clone) PMID:16678102; Dscam1<20> (somatic clone) PMID:16678102; Dscam1<33> (somatic clone) PMID:16678102
- eEF1gamma (eukaryotic translation elongation factor 1 gamma): eEF1γ<A28> (increased number) PMID:38264934; eEF1γ<A42> (increased number) PMID:38264934
- flw (flapwing): flw<2> PMID:410901
- fout (fade out): fout<1> PMID:8454205
- frc (fringe connection): frc<NP0297> PMID:11533661
- fu (fused): fu<15>
- gig (gigas): gig<109> (somatic clone) PMID:9437021
- grdf: grdf<1> PMID:8454205
- grunt: grunt<1> PMID:8454205
- hh (hedgehog): hh<4> PMID:12128201
- lqfR (liquid facets-Related): lqfR<03685> (ectopic) PMID:19376106
- N (Notch): N<l1N-ts1>; N<55e11>
- pad (poils au dos): pad<1> (female, increased number) PMID:16216235
- sc (scute): sc<M6> PMID:7649474; sc<bald> PMID:16216235
- sna (snail): sna<Sco> PMID:10552298
- tsh (teashirt): tsh<1> PMID:1846092
- upt (upturned bristles): upt<1>
- usdy (unsteady): usdy<1> PMID:8454205
- wg (wingless): wg<l-12> PMID:8223270; wg<17en40cP1> PMID:8223270; wg<l-17> PMID:8223270

Phenotype: anterior scutellar bristle
Anterior-most macrochaeta of the scutellum. There is one pair of these.
Identifier: FBbt:00004313
Synonyms: aSC
Parent terms: is a scutellar bristle
